lipid tube assembly
Mus musculus, Gene Ontology annotations

The aggregation, arrangement and bonding together of a set of macromolecules to form a macromolecular complex that contains a tube of lipid surrounded by a protein coat involved in membrane shaping of vesicle membranes as they fuse or undergo fission.

Identifier: GO:0060988
Synonyms: lipid tubulation
Parent terms: is a protein-lipid complex assembly
Child terms with annotated genes: lipid tube assembly involved in organelle fusion (1)
Aspect: biological process
Evidence codes: IEA electronic annotation; ISO sequence orthology; ISS sequence or structural similarity

Genes annotated directly (3):
- Bin1 (bridging integrator 1): involved in, ISS; ISO
- Sh3gl2 (SH3-domain GRB2-like 2): involved in, ISO
- Snx9 (sorting nexin 9): involved in, ISS; IEA; ISO

Further genes annotated to more specific terms (1):
- Pcdhga3 (protocadherin gamma subfamily A, 3)
